# vasodilation (GO:0042311)

Organism: Rattus norvegicus
Source: miEAA, GO Annotations indirect mature

microRNAs (17):
- rno-miR-34a-5p
- rno-miR-30e-5p
- rno-miR-25-3p
- rno-miR-342-3p
- rno-miR-290
- rno-miR-138-5p
- rno-miR-200a-3p
- rno-miR-1-3p
- rno-miR-150-5p
- rno-miR-203a-3p
- rno-miR-181a-5p
- rno-miR-140-5p
- rno-miR-145-5p
- rno-miR-9a-5p
- rno-miR-29b-3p
- rno-miR-93-5p
- rno-miR-29a-3p
